# Mesangial proliferative glomerulonephritis

Organism: Homo sapiens
Source: Enrichr library Rare Diseases AutoRIF ARCHS4 Predictions
Set type: genes associated with a disease
Resource: https://amp.pharm.mssm.edu/geneshot/

Genes (200):
EHD4, CTSH, CMKLR1, TOM1, ADORA2A, IL4R, PLAUR, SPSB1, TRAF1, CXCL16, MYH9, XXBAC-BPG116M5.17, TMEM127, ZC3H12A, NINJ1, DRAM1, ELL, ZNFX1, FCGRT, ABCD1, TYMP, LAMP1, HEXB, MAPKAPK2, RAB5C,
SLC15A3, SLC2A6, C1QC, WDR81, PIK3AP1, FMNL3, RAPGEF1, ELF4, EMILIN2, SOCS3, USP12, MVP, CCRL2, PML, STAB1, PILRA, ARHGEF11, SEPTIN9, TGOLN2, NUCB1, TICAM1, LHFPL2, CHMP4B, SQOR, SBNO2,
PARP10, ABCC1, CSF1R, OSCAR, PRKCD, FLVCR2, CLCF1, CTSB, MOB3C, CD40, TMBIM1, PLXND1, ZDHHC5, WDR1, TNS3, ARHGAP31, PSAP, TSPAN4, PDCD1LG2, FTL, NFKBIE, MGAT1, PXDC1, CTSD, LACTB,
GBP2, PLEKHO2, NFKB1, H6PD, CTSA, LASP1, LGALS9, PIK3R5, PNPLA6, NAGLU, MMP19, AMPD3, DHX58, GAK, CTSL, CH507-9B2.1, SIRPA, TCIRG1, EHD1, GAA, CTSZ, ANO6, RRBP1, SEC61A1, TRIP10,
TNIP1, CTDSP1, CREG1, RAB20, SPHK1, MYO9B, CD163, C1QA, SZRD1, TPCN1, LAP3, STX11, HELZ2, IRAK2, CEBPB, SOD2, GRN, ANXA11, PLEKHM2, BCL3, TNFRSF14, SIGLEC1, TFE3, KHNYN, PARP12,
ISY1-RAB43, VASP, TNFRSF1A, IL1RN, NFKB2, CHPF2, FAM20C, TPP1, CAPZB, MMP14, LILRB2, IFNGR2, IL10RA, C3AR1, CD4, MAP2K3, RIPK1, LRP1, CD274, PIM3, FURIN, GRINA, EHBP1L1, GRAMD1A, FOSL2,
PPP1R18, IL15RA, IL13RA1, TAP1, ACSL1, SRC, MSC, GNAI2, IFI30, C2, PFKFB3, TNFAIP2, METRNL, CD68, STAT6, MAN2B1, LILRB4, C1R, HCK, SDF4, PTPN1, ARAP1, IER3, IGF2R, ACP2,
CCR5, C1S, TRIM25, IRF5, ICAM1, ENG, TNFRSF1B, TBC1D2B, OGFR, HLA-A, TGFBR2, TLN1, GNS, SNX9, GPR84, RNF19B, ARHGEF2, SLAMF7, TEP1, RAB7B, UNC93B1, SOCS1, RELB, RAB35, LRP10
